Amoebic Dysentery due to Entamoeba Histolytica
Mus musculus, Rat Genome Database disease ontology annotations

Identifier: DOID:9000917
Parent terms: is a Amebic Dysentery
Evidence codes: IEP expression pattern

Genes annotated directly (1):
- Il25 (interleukin 25): IEP PMID:28246365
